# NONHSAG008765

Organism: Homo sapiens
Source: miEAA, NPInter mature

microRNAs (4):
hsa-miR-186-3p, hsa-miR-190a-5p, hsa-miR-190b-5p, hsa-miR-340-5p
